GO Biological Process Annotations 2025
Organism: Homo sapiens
Source: Harmonizome
curated annotations of genes with biological processes

CHRNA3, CHRNA4, CHRNA5, CHRNA6, CHRNB1, CHRNB2 (behavioral response to nicotine; Any process that results in a change in the behavior of an organism as a result of a nicotine stimulus. (Gene Ontology, GO_0035095))
APOBEC3A_B, APOBEC3B, APOBEC3C, APOBEC3D, APOBEC3F, APOBEC3H (clearance of foreign intracellular DNA)
SLC25A15, SLC25A2, SLC25A29, SLC66A1, SLC7A1 (L-lysine transport; The directed movement of a L-lysine into, out of or within a cell, or between cells, by means of some agent such as a transporter or pore. (Gene Ontology, GO_1902022))
GART, GMPS, PAICS, PRPS1L1, SHMT1 (purine nucleobase biosynthetic process; The chemical reactions and pathways resulting in the formation of purine nucleobases, one of the two classes of nitrogen-containing ring compounds found in DNA and RNA, which include adenine and guanine. (Gene Ontology, GO_0009113))
CYP27A1, CYP27B1, CYP2R1, UGT1A3, UGT1A4 (vitamin D3 metabolic process; The chemical reactions and pathways involving vitamin D3, (3S,5Z,7E)-9,10-secocholesta-5,7,10(19)-trien-3-ol. (Gene Ontology, GO_0070640))
ABCC4, SLC17A1, SLC17A3, SLC22A12, SLC22A13, SLC2A9 (urate transport; The directed movement of urate into, out of or within a cell, or between cells, by means of some agent such as a transporter or pore. (Gene Ontology, GO_0015747))
SLC32A1, SLC6A1, SLC6A13, SLC6A6, SLC7A14, NHERF1 (gamma-aminobutyric acid import; The directed movement of gamma-aminobutyric acid (GABA, 4-aminobutyrate) into a cell or organelle. (Gene Ontology, GO_0051939))
LIG4, POLD1, POLD3, POLE, POLG2, POLK (nucleotide-excision repair, DNA gap filling; Repair of the gap in the DNA helix by DNA polymerase and DNA ligase after the portion of the strand containing the lesion has been removed by pyrimidine-dimer repair enzymes. (Gene Ontology, GO_0006297))
MTHFD1, MTHFR, MTR, MTRR (methionine biosynthetic process; The chemical reactions and pathways resulting in the formation of methionine (2-amino-4-(methylthio)butanoic acid), a sulfur-containing, essential amino acid found in peptide linkage in proteins. (Gene Ontology, GO_0009086))
AIFM1, CASP6, PARP1, RIPK1, RIPK3, ZBP1 (positive regulation of necroptotic process; Any process that increases the rate, frequency or extent of a necroptotic process, a necrotic cell death process that results from the activation of endogenous cellular processes, such as signaling involving death domain receptors or Toll-like receptors. (Gene Ontology, GO_0060545))
CACNA2D1, KCNA5, SCN10A, SCN5A, TRPM4 (bundle of His cell action potential; An action potential that occurs in a bundle of His cell. (Gene Ontology, GO_0086043))
CBLN1, CLSTN3, LHFPL3, SEMA4A, SEMA4D (regulation of inhibitory synapse assembly)
SLC18A1, SLC22A2, SLC22A3, SLC29A4, SLC6A2 (norepinephrine uptake)
CYP4F11, CYP4F12, CYP4F2, CYP4F3, CYP4F8 (vitamin K catabolic process; The chemical reactions and pathways resulting in the breakdown of any of the forms of vitamin K, quinone-derived vitamins which are involved in the synthesis of blood-clotting factors in mammals. (Gene Ontology, GO_0042377))
ADH1A, ADH7, ALDH2, ALDH3B1, ALDH3B2, DHRS4 (alcohol metabolic process; The chemical reactions and pathways involving alcohols, any of a class of compounds containing one or more hydroxyl groups attached to a saturated carbon atom. (Gene Ontology, GO_0006066))
SLC2A1, SLC2A10, SLC2A3, SLC2A5, SLC5A1, SLC5A2 (hexose import across plasma membrane)
AIFM2, HECA, HNMT, SLC22A3, SLC29A4, TRH (histamine metabolic process; The chemical reactions and pathways involving histamine, a physiologically active amine, found in plant and animal tissue and released from mast cells as part of an allergic reaction in humans. (Gene Ontology, GO_0001692))
SLC28A2, SLC29A1, SLC29A2, SLC29A3 (inosine transport)
EPG5, SLC29A1, SLC29A2, SLC29A3 (nucleobase-containing compound transport; The directed movement of nucleobases, nucleosides, nucleotides and nucleic acids, into, out of or within a cell, or between cells, by means of some agent such as a transporter or pore. (Gene Ontology, GO_0015931))
CTNS, SLC1A4, SLC7A11, SLC7A9 (L-cystine transport; The directed movement of L-cystine (also known as dicysteine) into, out of or within a cell, or between cells, by means of some agent such as a transporter or pore. (Gene Ontology, GO_0015811))
SLC18B1, SLC22A1, SLC22A2, SLC22A3, SLC47A1, TAF7 (polyamine transport; The directed movement of polyamines, organic compounds containing two or more amino groups, into, out of or within a cell, or between cells, by means of some agent such as a transporter or pore. (Gene Ontology, GO_0015846))
CYP1A2, CYP2C19, CYP2C9, CYP2E1, CYP3A4, LOC107987479 (monoterpenoid metabolic process; The chemical reactions and pathways involving monoterpenoid compounds, terpenoids having a C10 skeleton. (Gene Ontology, GO_0016098))
B3GALT1, B3GALT2, B4GALT3, FA2H, GAL3ST1, UGT8 (galactolipid biosynthetic process; The chemical reactions and pathways resulting in the formation of galactolipids, any glycolipid containing one of more residues of galactose and/or N-acetylgalactosamine. (Gene Ontology, GO_0019375))
CLEC12A, FCGR2B, HLA-G, LILRB1, TMEM176B (negative regulation of dendritic cell differentiation; Any process that stops, prevents or reduces the frequency, rate or extent of dendritic cell differentiation. (Gene Ontology, GO_2001199))
SLC18B1, SLC22A1, SLC22A16, SLC22A2, SLC22A3 (spermidine transport)
CEACAM1, CST3, FLT4, SLC48A1, TGFB1, TMBIM1 (regulation of blood vessel remodeling; Any process that modulates the rate, frequency or extent of blood vessel remodeling, the reorganization or renovation of existing blood vessels. (Gene Ontology, GO_0060312))
BDP1, BRF1, CRCP, GTF3C1, POLR3H (transcription initiation at RNA polymerase III promoter)
CD36, FABP5, MFSD2A, SLC27A1, SLC27A4 (lipid transport across blood-brain barrier)
GTF3C1, GTF3C2, GTF3C3, GTF3C4, GTF3C5, GTF3C6 (5S class rRNA transcription by RNA polymerase III)
ARFGAP2, ARFGAP3, PTGES2, TMED10, TMED2, TMED9 (Golgi transport vesicle coating; The addition of specific coat proteins to Golgi membranes during the formation of transport vesicles. (Gene Ontology, GO_0048200))
